Organism: Homo sapiens
Source: Enrichr library Rummagene transcription factors
Set type: gene sets mined from supplementary tables of open-access papers
Resource: https://rummagene.com/

Genes (30):
- AQP1 (aquaporin 1 (Colton blood group))
- FMR1 (fragile X messenger ribonucleoprotein 1)
- UBA7 (ubiquitin like modifier activating enzyme 7)
- EXOC6 (exocyst complex component 6)
- GGT7 (gamma-glutamyltransferase 7)
- ZBTB14 (zinc finger and BTB domain containing 14)
- OAS2 (2'-5'-oligoadenylate synthetase 2)
- CSRP2 (cysteine and glycine rich protein 2)
- FBXO28 (F-box protein 28)
- ERGIC1 (endoplasmic reticulum-golgi intermediate compartment 1)
- DMTN (dematin actin binding protein)
- DES (desmin)
- INO80E (INO80 complex subunit E)
- IRAG2 (inositol 1,4,5-triphosphate receptor associated 2)
- MATN3 (matrilin 3)
- FOXG1 (forkhead box G1)
- AMFR (autocrine motility factor receptor)
- NOL12 (nucleolar protein 12)
- IL6ST (interleukin 6 cytokine family signal transducer)
- TNFAIP2 (TNF alpha induced protein 2)
- ARHGAP17 (Rho GTPase activating protein 17)
- TBPL1 (TATA-box binding protein like 1)
- ARSI (arylsulfatase family member I)
- PTPRC (protein tyrosine phosphatase receptor type C)
- ZC3H8 (zinc finger CCCH-type containing 8)
- ARHGAP21 (Rho GTPase activating protein 21)
- MYH14 (myosin heavy chain 14)
- DPAGT1 (dolichyl-phosphate N-acetylglucosaminephosphotransferase 1)
- C3 (complement C3)
- SYNPO2 (synaptopodin 2)

Gene list: PMC8755441-main.nxml--IRF7 KO IRF7
Study: PMC8755441
